Organism: Rattus norvegicus
Source: SMPDB, Enrichment Map gene sets
Note: members projected from human orthologs

Genes (1):
- Ace (angiotensin I converting enzyme)

Pathway: Enalapril Metabolism Pathway
Identifier: SMP0000593
